GO term: methylmalonate-semialdehyde dehydrogenase (acylating, NAD+) activity
Species: Dictyostelium discoideum
Database: Gene Ontology annotations
Description: Catalysis of the reaction: 2-methyl-3-oxopropanoate + CoA + NAD+ = propanoyl-CoA + hydrogencarbonate + NADH + H+. Can also use malonate (3-oxopropanoate) as a substrate. The reaction occurs in two steps with the decarboxylation process preceding CoA-binding. Bicarbonate rather than CO2 is released as a final product.
Identifier: GO:0004491
Parent terms: is a oxidoreductase activity, acting on the aldehyde or oxo group of donors, NAD or NADP as acceptor
Aspect: molecular function
Evidence codes: IBA biological aspect of ancestor; IEA electronic annotation; ISS sequence or structural similarity

Genes annotated directly (1):
- mmsdh (methylmalonate-semialdehyde dehydrogenase): enables, IEA; ISS; IBA
